Relations of Homo sapiens ABCC13 in curated interaction databases, through Pathway Commons

ABCC13 interacts with NR4A1 (BioGRID) [PMID 21988832].